# PMC2807379__F4

Organism: Homo sapiens
Source: Harmonizome dataset PFOCR Pathway Figure Associations 2023
Set type: pathway

Nephronophthisis: Disease Mechanisms of a Ciliopathy (Pathway Figure Optical Character Recognition, )

Genes (10):
SHH, CEP290, RPGRIP1L, GLIS2, NPHP1, NEK8, NPHP4, NPHP3, IFT80, PACS1

Study: PMC2807379
Link: https://pfocr.wikipathways.org/figures/PMC2807379__F4.html
